familial thyroid dyshormonogenesis
Homo sapiens, GenCC gene-disease validity submissions

Identifier: MONDO:0010132

Genes (6):
- DUOXA2 (dual oxidase maturation factor 2): supportive (autosomal recessive, Orphanet) PMID:20537182 PMID:21543982
- TPO (thyroid peroxidase): supportive (autosomal recessive, Orphanet) PMID:20537182 PMID:21543982
- SLC5A5 (solute carrier family 5 member 5): supportive (autosomal recessive, Orphanet) PMID:20537182 PMID:21543982
- IYD (iodotyrosine deiodinase): supportive (autosomal recessive, Orphanet) PMID:20537182 PMID:21543982
- DUOX2 (dual oxidase 2): supportive (autosomal recessive, Orphanet) PMID:20537182 PMID:21543982
- TG (thyroglobulin): supportive (autosomal recessive, Orphanet) PMID:20537182 PMID:21543982
